Organism: Saccharomyces cerevisiae S288C
Source: Gene Ontology annotations
Aspect: cellular component
Evidence codes: HDA high-throughput direct assay

Genes annotated directly (1):
- PKC1 (protein kinase C): located in, HDA PMID:24390141

GO term: prospore septin filament array
Arrays of septin filaments, or bars, found in a series of filamentous structures; observed in the prospore membrane during spore formation.
Identifier: GO:0032165
Parent terms: is a septin filament array
